Organism: Caenorhabditis elegans
Source: Alliance of Genome Resources curated wild-type expression

Genes expressed here (2):
- egl-18 (Putative transcription factor egl-18): (Nematoda Life Stage, in situ reporter) PMID:11532911
- elt-6 (Transcription factor elt-6): (Nematoda Life Stage, in situ reporter) PMID:11532911

Structure: ABalpaaappa
embryonic cell
Identifier: WBbt:0006590
Parent terms: is a apoptotic cell; is a embryonic cell
